Structure: embryonic small intestine
Species: Drosophila melanogaster
Database: Alliance of Genome Resources curated wild-type expression
Description: Anterior and small domain of the embryonic hindgut, posterior to the midgut.
Identifier: FBbt:00005631
Parent terms: is a posterior ectoderm derivative; is a multicellular structure; part of embryonic hindgut

Genes expressed here (47):
- Tom40 (Translocase of outer membrane 40): (embryonic stage 15, RNA in situ); (embryonic stage 14, RNA in situ); 2 more
- Fdx2 (Ferredoxin 2): (embryonic stage 16, RNA in situ); (embryonic stage 13, RNA in situ); 2 more
- La (La autoantigen-like): (embryonic stage 13, RNA in situ); (embryonic stage 15, RNA in situ); 2 more
- Moe (Moesin): (embryonic stage 13, RNA in situ); (embryonic stage 15, RNA in situ); 2 more
- CG3939 (uncharacterized protein): (embryonic stage 15, RNA in situ); (embryonic stage 13, RNA in situ); 2 more
- mfas (midline fasciclin): (embryonic stage 16, RNA in situ); (embryonic stage 15, RNA in situ); 2 more
- Sulf1 (Sulfated): (embryonic stage 13, RNA in situ); (embryonic stage 16, RNA in situ); 2 more
- Doc1 (Dorsocross1): (embryonic stage 14, RNA in situ); (embryonic stage 13, RNA in situ); 2 more
- bbg (big bang): (embryonic stage 16, RNA in situ); (embryonic stage 15, RNA in situ); 2 more
- Delta (delta): (embryonic stage 15, RNA in situ); (embryonic stage 16, RNA in situ); 2 more
- Tsf2 (Transferrin 2): (embryonic stage 14, RNA in situ); (embryonic stage 16, RNA in situ); 2 more
- fkh (fork head): (embryonic stage 15, RNA in situ); (embryonic stage 14, RNA in situ); 2 more
- Cyt-c1 (Cytochrome c1): (embryonic stage 16, RNA in situ); (embryonic stage 13, RNA in situ); 2 more
- CG14107 (uncharacterized protein): (embryonic stage 13, RNA in situ); (embryonic stage 15, RNA in situ); 2 more
- FoxL1 (Forkhead box L1): (embryonic stage 13, immunohistochemistry) PMID:27618755; (embryonic stage 15, immunohistochemistry) PMID:27618755; 3 more
- Got1 (Glutamate oxaloacetate transaminase 1): (embryonic stage 16, RNA in situ); (embryonic stage 15, RNA in situ); 2 more
- CG31689 (uncharacterized protein): (embryonic stage 16, RNA in situ); (embryonic stage 13, RNA in situ); 2 more
- dpy (dumpy): (embryonic stage 15, RNA in situ); (embryonic stage 14, RNA in situ); 2 more
- ImpL1 (Ecdysone-inducible gene L1): (embryonic stage 14, RNA in situ); (embryonic stage 13, RNA in situ); 2 more
- upd1 (unpaired 1): (embryonic stage 13, RNA in situ) PMID:22252491; (embryonic stage 14, RNA in situ) PMID:22252491; 1 more
- insc (inscuteable): (embryonic stage 15, RNA in situ); (embryonic stage 16, RNA in situ); 2 more
- CG31036 (uncharacterized protein): (embryonic stage 13, RNA in situ); (embryonic stage 16, RNA in situ); 2 more
- drm (drumstick): (embryonic stage, in situ reporter) PMID:12441298; (embryonic stage, in situ reporter) PMID:21425087; 1 more
- Dys (Dystrophin): (embryonic stage 13, RNA in situ); (embryonic stage 14, RNA in situ); 2 more
- RpL3 (Ribosomal protein L3): (embryonic stage 15, RNA in situ); (embryonic stage 13, RNA in situ); 2 more
- Ugt303B3 (UDP-glycosyltransferase family 303 member B3): (embryonic stage 16, RNA in situ); (embryonic stage 13, RNA in situ); 2 more
- emp (epithelial membrane protein): (embryonic stage 16, RNA in situ); (embryonic stage 14, RNA in situ); 2 more
- Tsp42Ee (Tetraspanin 42Ee): (embryonic stage 16, RNA in situ); (embryonic stage 14, RNA in situ); 2 more
- knrl (knirps-like): (embryonic stage 14, RNA in situ) PMID:22252491
- CG11241 (uncharacterized protein): (embryonic stage 15, RNA in situ); (embryonic stage 16, RNA in situ); 2 more
- Acox57D-d (acyl-Coenzyme A oxidase at 57D distal): (embryonic stage 13, RNA in situ); (embryonic stage 15, RNA in situ); 2 more
- wus (wurst): (embryonic stage 14, RNA in situ); (embryonic stage 15, RNA in situ); 2 more
- Irk2 (Inwardly rectifying potassium channel 2): (embryonic stage 15, RNA in situ); (embryonic stage 13, RNA in situ); 2 more
- dar1 (dendritic arbor reduction 1): (embryonic stage 13, RNA in situ); (embryonic stage 15, RNA in situ); 2 more
- CG4702 (uncharacterized protein): (embryonic stage 14, RNA in situ); (embryonic stage 13, RNA in situ); 2 more
- cad (caudal): (embryonic stage 13, RNA in situ); (embryonic stage 15, RNA in situ); 2 more
- CG12268 (uncharacterized protein): (embryonic stage 16, RNA in situ); (embryonic stage 13, RNA in situ); 2 more
- kmr (kramer): (embryonic stage 13, RNA in situ); (embryonic stage 15, RNA in situ); 2 more
- fj (four-jointed): (embryonic stage 14, RNA in situ); (embryonic stage 15, RNA in situ); 2 more
- CG9743 (uncharacterized protein): (embryonic stage 15, RNA in situ); (embryonic stage 16, RNA in situ); 2 more
- CG31343 (uncharacterized protein): (embryonic stage 14, RNA in situ); (embryonic stage 15, RNA in situ); 2 more
- crb (crumbs): (embryonic stage 16, immunohistochemistry) PMID:11784087
- Cyt-c-p (Cytochrome c proximal): (embryonic stage 15, RNA in situ); (embryonic stage 16, RNA in situ); 2 more
- Cyp28a5 (Cytochrome P450 28a5): (embryonic stage 16, RNA in situ); (embryonic stage 14, RNA in situ); 2 more
- CG5618 (uncharacterized protein): (embryonic stage 13, RNA in situ); (embryonic stage 14, RNA in situ); 2 more
- Wnt4 (Wnt oncogene analog 4): (embryonic stage 14, RNA in situ); (embryonic stage 13, RNA in situ); 2 more
- byn (brachyenteron): (embryonic stage 14, in situ reporter) PMID:33213520
